Compound: PD180800
Species: Homo sapiens
Database: Probes & Drugs

Targets (20):
- ALOX15 (arachidonate 15-lipoxygenase): biochemical pActivity 4.6
- ALDH1A1 (aldehyde dehydrogenase 1 family member A1): biochemical pActivity 4.5
- L3MBTL1 (L3MBTL histone methyl-lysine binding protein 1): biochemical pActivity 5.75
- POLB (DNA polymerase beta): biochemical pActivity 6.0
- RECQL (RecQ like helicase): biochemical pActivity 4.45
- MEN1 (menin 1): biochemical pActivity 4.55
- BLM (BLM RecQ like helicase): biochemical pActivity 4.5
- TDP1 (tyrosyl-DNA phosphodiesterase 1): biochemical pActivity 5.7
- KMT2A (lysine methyltransferase 2A): biochemical pActivity 4.55
- USP2 (ubiquitin specific peptidase 2): biochemical pActivity 4.65
- HSD17B10 (hydroxysteroid 17-beta dehydrogenase 10): biochemical pActivity 4.55
- KDM4E (lysine demethylase 4E): biochemical pActivity 4.6
- GAA (alpha glucosidase): biochemical pActivity 4.25
- LEF: biochemical pActivity 4.82
- MYC (MYC proto-oncogene, bHLH transcription factor): biochemical pActivity 4.13
- TGR: biochemical pActivity 5.05
- PTPN7 (protein tyrosine phosphatase non-receptor type 7): biochemical pActivity 5.89
- NR4A1 (nuclear receptor subfamily 4 group A member 1): biochemical pActivity 5.95
- HSPA1A (heat shock protein family A (Hsp70) member 1A): biochemical pActivity 4.53
- MAPT (microtubule associated protein tau): biochemical pActivity 4.45
